Relations of Homo sapiens CTPS2 in MSigDB transcription factor motif sets, through Pathway Commons

CTPS2 has its expression controlled by E2F1; ELK1; GABPA; GABPB2; TCF3; ZEB1.